Terrapene coahuila: curated Gene Ontology annotations
Source: UniProt-GOA
Evidence codes: ISS sequence or structural similarity

mitochondrial inner membrane (cellular component, GO:0005743)
- MT-CYB (Cytochrome b): located in, ISS
